Organism: Mus musculus
Source: miEAA, GO Annotations indirect mature

microRNAs (1):
- mmu-miR-124-3p

microRNA set: preribosome (GO:0030684)
